# Bradycardia

Organism: Homo sapiens
Source: Harmonizome dataset DisGeNET Gene-Phenotype Associations
Set type: phenotype
Association: gene-phenotype associations curated from genetic association studies
Measurement: genetic association by data aggregation from genome-wide association and other genetic association studies

A slower than normal heart rate (in adults, slower than 60 beats per minute). (Human Phenotype Ontology, HP_0001662)

Genes (63):
ADORA1, AGPAT2, AGT, ANK2, BRAT1, BSCL2, CACNA1C, CACNA1D, CACNA2D1, CASQ2, CAV1, CAVIN1, CHRM2, COQ9, CRH, CYP1A1, CYP2D6, DRD2, DST, EDN1, EDN2, EDN3, FOS, GCG, GLUL,
GNAI2, GNB5, GNRH1, HCN4, HTR1A, HTRA2, KCNH2, KCNJ2, KCNQ1, KNG1, LHB, LIPT1, LMNA, MAGEL2, MC4R, NISCH, NPPA, NTS, PAX8, PDYN, POMC, PPA2, PPARG, PRKAG2, PRL,
QRICH1, SCN5A, SCN9A, SGO1, SLC25A20, TAC1, TACR1, TMEM43, TRH, TRPM4, TSPYL1, USP18, UTS2

Link: https://www.disgenet.org/browser/0/1/0/C0428977
